# RARS-related autosomal recessive hypomyelinating leukodystrophy

Organism: Homo sapiens
Source: Orphanet rare diseases and associated genes

A rare, genetic leukodystrophy characterized by developmental delay, increased muscle tone leading later to spasticity, mild ataxia, nystagmus, dysarthria, intentional tremor, and mild intellectual disability. Brain imaging reveals supratentorial and infratentorial hypomyelination.

Associated genes (1):
- RARS1 (arginyl-tRNA synthetase 1): disease-causing germline mutation(s), PMID:24777941

Identifier: ORPHA:438114
Parent terms: is a Leukodystrophy; is a Rare syndromic intellectual disability without multiple congenital anomalies/dysmorphic syndrome
